SILIBININ
Homo sapiens, Probes & Drugs

Targets (17):
- F2 (coagulation factor II, thrombin): biochemical pActivity 4.68
- SLCO1B1 (solute carrier organic anion transporter family member 1B1): cellular pActivity 5.34
- ABCB1A: biochemical pActivity 5.17
- PRSS2 (serine protease 2): biochemical pActivity 5.43
- XDH (xanthine dehydrogenase): biochemical pActivity 4.09
- PLAU (plasminogen activator, urokinase): biochemical pActivity 4.68
- MAPT (microtubule associated protein tau): biochemical pActivity 4.65
- SLCO1B3 (solute carrier organic anion transporter family member 1B3): cellular pActivity 5.43
- PPO2: biochemical pActivity 5.08
- ALOX15 (arachidonate 15-lipoxygenase): biochemical pActivity 4.4
- HPGD (15-hydroxyprostaglandin dehydrogenase): biochemical pActivity 4.8
- GAA (alpha glucosidase): biochemical pActivity 4.45
- PRSS3 (serine protease 3): biochemical pActivity 5.43
- PRSS1 (serine protease 1): biochemical pActivity 5.43
- HIF1A (hypoxia inducible factor 1 subunit alpha): biochemical pActivity 4.9
- CYP3A4 (cytochrome P450 family 3 subfamily A member 4): biochemical pActivity 4.7
- CYP2C9 (cytochrome P450 family 2 subfamily C member 9): biochemical pActivity 5.3
